Transcription factor: zag-1 (Zinc finger E-box-binding homeobox protein zag-1)
Species: Caenorhabditis elegans
Database: TFLink, small- and large-scale evidence

Targets (705):
rpn-7, rgef-1, tns-1, rpl-36, unc-37, dagl-2, mrpl-55, clp-4, cfim-1, rps-14, mars-1, nhr-49, gta-1, vps-51, cnt-1, spn-4, plrg-1, cap-2, rsr-1, kat-1, hlh-30, col-71, madf-8, par-5, unc-76,
prp-8, arp-1, cct-7, ahsa-1, unc-14, hsr-9, daf-3, rps-4, czw-1, zfp-1, mdt-19, unc-108, jtr-1, ran-4, rpl-12, ben-1, ccar-1, rheb-1, knl-3, rsp-7, arrd-19, slc-36.4, glit-1, szy-20, puf-9,
cox-5A, efl-1, gmps-1, par-2, rae-1, cla-1, snr-4, chd-7, cec-5, gmeb-1, rps-3A, nhr-3, arrd-22, spas-1, rocf-1, erfa-3, unc-32, rpl-28, usp-39, ints-4, sir-2.2, hmg-1.2, lec-1, syd-2, ddp-1,
spe-39, mrps-10, npp-3, cct-8, mdt-1.2, cua-1, egl-4, rpl-7A, aipl-1, pkc-1, sec-3, rpb-11, unc-18, spr-1, ttc-37, pfd-6, clpp-1, lpd-6, aka-1, tasp-1, unc-50, zip-2, lfi-1, unc-85, unc-36,
rpl-35A, snt-4, hst-2, gsa-1, rpl-22, zipt-9, ztf-9, larp-5, ubc-22, sec-61.G, mtcu-2, rpl-7, ceh-38, vps-32.1, mel-46, nhr-48, dscc-1, cccp-1, unc-25, math-33, dpy-23, fib-1, rpl-32, grld-1, vpr-1,
atg-9, rpl-37A, rps-9, dnj-14, ndk-1, mtm-3, his-24, ppm-1.H, sri-5, icd-2, lin-9, gpb-1, myrf-1, crt-1, mif-3, rpl-15, spat-3, fust-1, rps-15, rsp-6, lin-35, hut-1, unc-16, cpsf-1, ccz-1,
str-12, sco-1, mrpl-49, lin-53, rpl-34, alg-2, acs-4, htz-1, pxn-1, slc-25A42, cls-3, sax-7, dnj-13, cdk-7, let-607, akap-1, dnsn-1, ubql-1, jhdm-1, rpl-5, dld-1, dad-1, polh-1, ears-2, ppm-2,
rbr-2, cel-1, malt-1, ubc-6, atad-3, act-4, rab-6.2, eel-1, mev-1, ric-3, ift-43, tag-294, mrp-2, mec-12, ekl-4, bath-42, abtm-1, lpd-2, lsm-1, vhp-1, col-72, gtbp-1, mcrs-1, eif-3.I, pinn-1,
rpl-17, glt-3, sqv-3, fipr-17, ztf-7, npp-25, ptrn-1, sng-1, ppm-1.A, hat-1, memb-1, cnk-1, cpt-2, nbet-1, hlh-11, rpl-38, gtsf-1, atx-2, slrp-1, eef-1B.1, tmed-10, epg-7, ech-2, egl-21, rpn-11,
unc-11, set-4, snap-1, mrps-7, ife-4, tsp-21, bet-2, unc-26, wapl-1, rps-20, dnj-19, pqn-70, act-3, spk-1, npp-19, exo-1, rab-18, tag-280, cdk-9, mep-1, cox-6A, fau-1, rpl-21, eat-18, his-1,
rpsa-1, cogc-3, nhr-142, apt-9, bud-31, pdhk-2, rps-10, fbxa-153, cnb-1, jkk-1, ergi-3, larp-1, mex-1, eat-16, rbc-2, nhr-47, vha-15, vig-1, lin-23, mlk-1, metl-1, sax-2, cJTB-like, enpl-1, rab-3,
rps-12, phm-2, myrf-2, ins-39, swp-1, rme-4, rab-14, eif-3.E, smgl-2, taf-11.3, mdt-26, met-1, smu-1, jmjd-4, gpap-1, cyc-2.1, spcs-2, lig-4, ddx-15, aha-1, hrg-1, dpy-22, dnj-28, glr-6, dpm-3,
farl-11, txdc-9, cebp-1, dnc-1, tos-1, pde-12, ttll-4, acin-1, ify-1, sym-3, urm-1, xnd-1, taf-12, pafo-1, rsl-24D1, rpl-23A.2, casy-1, mdt-22, pals-27, rps-24, hpo-9, wwp-1, mcm-2, srz-97, pola-1,
atp-3, ucr-1, syd-9, hsp-110, rbd-1, pde-4, grk-1, xnp-1, mak-2, rpl-39, spds-1, mrg-1, ile-2, hot-1, rpn-3, haf-3, rps-23, seip-1, madf-11, rps-19, hrpk-1, cye-1, chmp-7, lin-28, tag-340,
frg-1, mrpl-23, crh-2, rpl-31, drap-1, rpl-18A, phb-2, cox-4, tag-65, trap-3, ztf-3, vps-60, vha-12, unc-80, atf-6, ifet-1, syf-2, mans-3, unc-69, clec-104, mog-4, nipi-3, lin-66, vha-13, pck-1,
swsn-3, mrck-1, abts-1, trm-1, srpa-68, upp-1, srp-7, dhhc-14, pak-2, hmgs-1, ntl-2.1, eif-3.B, ctf-4, mtm-9, pqn-21, gpa-9, unc-1, scc-2, cebp-2, srh-16, hrpf-1, fic-1, trap-2, atg9, imb-2,
kel-3, rpl-23, nuo-1, unc-104, wip-1, gpc-2, hsp-90, fbxa-90, pde-2, pxl-1, snrp-40.1, fbxb-58, clec-57, lgg-1, unc-115, ash-2, sgt-1, cab-1, ipla-2, lsm-7, jmjd-1.2, lin-40, twf-2, mrps-21, mak-1,
ima-3, idhb-1, dnj-9, sftb-1, miz-1, col-38, nep-26, simr-1, mig-5, cyb-1, ttc-7, pqn-71, ubc-21, pfd-1, npr-23, tbc-18, ftt-2, hint-3, nhr-1, rpl-35, eif-2Bgamma, rpl-3, ruvb-2, his-3, agt-2,
rpl-4, brc-1, snx-13, aps-3, rps-21, his-2, nrde-2, rps-28, sop-2, rps-15A, ncs-2, rpl-36A, imb-3, dlk-1, pdi-3, ogt-1, otub-2, lin-14, chaf-2, jun-1, taf-4, nspc-17, cct-1, cox-6B, nkb-3,
cbp-1, mdl-1, rad-51, unc-33, abcf-2, klp-11, pdi-6, spc-1, Y74C10AM.1, kin-1, bmy-1, gst-27, egl-30, sec-61.B, adm-2, ufd-2, pqn-59, set-16, kbp-4, cgh-1, vps-37, gpa-7, scpl-3, mut-15, mnk,
hyls-1, acs-2, mafr-1, his-48, exos-8, tub-2, cogc-2, rfc-4, stau-1, tag-281, cox-6C, rfp-1, top-2, pqn-39, cdc-6, rpl-11.2, hex-3, sor-3, ain-1, fkh-7, cox-5B, hxk-2, crh-1, rde-2, acs-19,
gob-1, gsr-1, pigm-1, kin-29, srh-89, set-26, atp-2, aco-2, npp-14, wve-1, prp-19, mnk-1, lntl-1, tag-52, xbx-6, tim-1, daf-16, pals-22, hif-1, ostf-4, dcp-66, snr-1, mrps-28, lin-46, glo-4,
rab-5, act-1, mekk-3, hsp-60, timm-23, mrpl-12, vdac-1, cdc-48.1, gfi-3, tomm-20, set-21, pph-4.1, atp-1, lin-7, knl-2, lin-25, epn-1, eef-2, taf-5, klp-18, kars-1, ubq-2, mek-5, dlc-1, rsp-2,
atgp-1, lin-59, ceh-24, nra-2, sta-1, pde-6, jnk-1, zfp-3, nduf-2.2, ufd-3, rps-17, tre-1, rgs-1, vha-1, csb-1, ddo-2, fbxb-85, eor-2, ints-2, txbp-3, hsp-3, smr-1, serp-1.1, ubxn-2, asg-2,
rpl-14, sec-15, rsp-1, clsp-1, egg-5, gex-3, nol-10, cmk-1, tbb-2, fkb-1, hxk-3, supr-1, lin-54, sec-22, emb-1, ppm-1.G, vha-16, mrps-17, cdk-5, vps-45, otub-1, apa-2, syx-5, rpl-13, orc-5,
ugt-50, sqd-1, pcaf-1, ppk-1, btbd-10, epc-1, pqn-51, lin-13, acy-1, lpd-7, aakg-5, asb-2, rpl-6, mrt-1, sdha-1, maph-1.1, vha-8, act-2, algn-13, lsy-13, ubc-3, drr-2, rpa-2, icd-1, attf-2,
rme-1, nol-56, rab-7, nrde-4, tbc-14, rab-11.1, mrpl-28, iff-2, ima-2, tmem-107, ntl-11, rpl-9, vps-25, imb-1, rps-26, hsp-1, eif-3.C, nmat-2, immt-1, bag-1, lmp-1, cept-2, sucl-1, din-1, sms-2,
ant-1.1, eef-1A.1, eef-1G, rbf-1, unc-42, clu-1, rpl-41.2, uggt-1, npp-8, sym-4, imp-2, eat-6, ric-7, mrpl-15, daf-19, sld-2, ubc-25, snt-3, pabp-2, mdf-1, dnj-11, apb-1, epg-8, nhl-2, akap-17A,
copb-2, mab-10, rbg-3, rpl-24, ska-3
